# extracellular exosome (GO:0070062)

Organism: Rattus norvegicus
Source: miEAA, GO Annotations mature

microRNAs (2):
rno-miR-19a-3p, rno-miR-21-3p
